# early endosome membrane (GO:0031901)

Organism: Mus musculus
Source: miEAA, GO Annotations indirect mature

microRNAs (123):
- mmu-let-7b-5p
- mmu-miR-1187
- mmu-miR-1188-5p
- mmu-miR-1194
- mmu-miR-1198-5p
- mmu-miR-124-3p
- mmu-miR-126a-5p
- mmu-miR-129-5p
- mmu-miR-136-5p
- mmu-miR-149-5p
- mmu-miR-155-5p
- mmu-miR-15a-5p
- mmu-miR-15b-5p
- mmu-miR-16-5p
- mmu-miR-17-5p
- mmu-miR-181a-5p
- mmu-miR-181b-5p
- mmu-miR-181c-5p
- mmu-miR-181d-5p
- mmu-miR-185-5p
- mmu-miR-1906
- mmu-miR-1907
- mmu-miR-190a-5p
- mmu-miR-1927
- mmu-miR-1932
- mmu-miR-195a-5p
- mmu-miR-1960
- mmu-miR-199a-3p
- mmu-miR-199b-3p
- mmu-miR-19b-3p
- mmu-miR-1a-3p
- mmu-miR-1b-5p
- mmu-miR-206-3p
- mmu-miR-223-3p
- mmu-miR-224-5p
- mmu-miR-24-3p
- mmu-miR-26a-5p
- mmu-miR-27a-3p
- mmu-miR-27b-3p
- mmu-miR-297a-5p
- mmu-miR-297b-5p
- mmu-miR-297c-5p
- mmu-miR-298-5p
- mmu-miR-301b-3p
- mmu-miR-3058-5p
- mmu-miR-3065-5p
- mmu-miR-3088-3p
- mmu-miR-3097-3p
- mmu-miR-30a-5p
- mmu-miR-30c-5p
- mmu-miR-30e-5p
- mmu-miR-3100-3p
- mmu-miR-3102-5p
- mmu-miR-3106-5p
- mmu-miR-3108-5p
- mmu-miR-322-5p
- mmu-miR-323-5p
- mmu-miR-324-3p
- mmu-miR-325-3p
- mmu-miR-329-3p
- mmu-miR-331-3p
- mmu-miR-340-5p
- mmu-miR-3470a
- mmu-miR-3471
- mmu-miR-3473a
- mmu-miR-3473c
- mmu-miR-3473d
- mmu-miR-34b-5p
- mmu-miR-362-3p
- mmu-miR-425-5p
- mmu-miR-433-3p
- mmu-miR-450a-5p
- mmu-miR-466a-5p
- mmu-miR-466b-3p
- mmu-miR-466c-3p
- mmu-miR-466d-5p
- mmu-miR-466e-5p
- mmu-miR-466f-3p
- mmu-miR-466g
- mmu-miR-466h-5p
- mmu-miR-466i-3p
- mmu-miR-466i-5p
- mmu-miR-466j
- mmu-miR-466k
- mmu-miR-466l-5p
- mmu-miR-466m-3p
- mmu-miR-466m-5p
- mmu-miR-466n-3p
- mmu-miR-466n-5p
- mmu-miR-466o-3p
- mmu-miR-466p-3p
- mmu-miR-466p-5p
- mmu-miR-466q
- mmu-miR-488-3p
- mmu-miR-493-3p
- mmu-miR-497a-5p
- mmu-miR-500-3p
- mmu-miR-501-3p
- mmu-miR-509-5p
- mmu-miR-5101
- mmu-miR-511-3p
- mmu-miR-5114
- mmu-miR-541-5p
- mmu-miR-542-3p
- mmu-miR-544-5p
- mmu-miR-546
- mmu-miR-666-3p
- mmu-miR-669m-5p
- mmu-miR-672-5p
- mmu-miR-673-5p
- mmu-miR-674-5p
- mmu-miR-677-5p
- mmu-miR-694
- mmu-miR-709
- mmu-miR-712-5p
- mmu-miR-713
- mmu-miR-717
- mmu-miR-758-3p
- mmu-miR-7b-5p
- mmu-miR-872-5p
- mmu-miR-876-5p
- mmu-miR-882
- mmu-miR-9-5p
